GO term: dorsal/ventral axon guidance
Species: Rattus norvegicus
Database: Gene Ontology annotations
Description: The process in which the migration of an axon growth cone is directed to a specific target site along the dorsal-ventral body axis in response to a combination of attractive and repulsive cues. The dorsal/ventral axis is defined by a line that runs orthogonal to both the anterior/posterior and left/right axes. The dorsal end is defined by the upper or back side of an organism. The ventral end is defined by the lower or front side of an organism.
Identifier: GO:0033563
Synonyms: dorsal-ventral axon guidance; dorsal/ventral axon pathfinding; dorsoventral axon guidance
Parent terms: is a axon guidance
Aspect: biological process
Evidence codes: IMP mutant phenotype; ISO sequence orthology

Genes annotated directly (4):
- Dcc (DCC netrin 1 receptor): acts upstream of or within, ISO
- Fgf8 (fibroblast growth factor 8): involved in, IMP PMID:12403710
- Slit1 (slit guidance ligand 1): acts upstream of or within, ISO
- Slit2 (slit guidance ligand 2): acts upstream of or within, ISO
